microRNA set: chr4 1523306 1535661
Species: Arabidopsis thaliana
Database: miEAA, miRBase Cluster precursor

microRNAs (3):
- ath-MIR447a
- ath-MIR447b
- ath-MIR447c
